Disease: factor XII deficiency
Species: Rattus norvegicus
Database: Alliance of Genome Resources disease annotations
Description: A blood coagulation disease that is characterized by prolonged PTT time without clinical symptoms, and has material basis in a mutation in the F12 gene on chromosome 5q33.
Identifier: DOID:2231
Synonyms: Coagulation Factor 12 Deficiency; F12 deficiency; factor 12 deficiencies; Factor 12 Deficiency; factor XII deficiencies; factor XII deficiency disease
Parent terms: is a autosomal recessive disease; is a hemorrhagic disease; is a Inherited Blood Coagulation Disease; is a Coagulation Protein Disorders
Evidence codes: IEA electronic annotation

Associated genes (1):
- F12 (coagulation factor XII): implicated via orthology, IEA based on F12 (Hsa), F12 (Mmu)
